# cystathioninuria

Organism: Homo sapiens
Source: Alliance of Genome Resources disease annotations
Evidence codes: IAGP association of genotype and phenotype; IEA electronic annotation

An amino acid metabolic disorder that is characterized by elevated plasma and urinary cystathionine levels that has material basis in autosomal recessive inheritance of homozygous or compound heterozygous mutation in the gene encoding cystathionine gamma-lyase (CTH) on chromosome 1p31.

Associated genes (1):
- CTH (cystathionine gamma-lyase): implicated via orthology, IEA based on Cth (Mmu), cthl (Dre) | implicated, IAGP

Identifier: DOID:0090142
Synonyms: cystathionase deficiency; cystathione gamma-lyase deficiency syndrome; gamma-cystathionase deficiency
Parent terms: is a autosomal recessive disease; is a amino acid metabolic disorder; is a hyperhomocysteinemia
